Gene set: sphingosine and sphingosine-1-phosphate metabolism
Species: Homo sapiens
Database: Harmonizome dataset HumanCyc Pathways
Link: http://humancyc.org/HUMAN/NEW-IMAGE?type=PATHWAY&object=PWY3DJ-11470
Set type: pathway
Association: protein-pathway associations from curated pathways
Measurement: association by literature curation

Genes (9):
ACER1, ACER2, ASAH1, ASAH2, PTGR1, SGPP1, SGPP2, SPHK1, SPHK2
